Microglia cells, Multiple tissues
Homo sapiens, singleCellBase

Papers: A Human cell atlas of fetal gene expression
Tissue: Multiple tissues

Markers, PMID 33184181 (5):
- OLR1 (oxidized low density lipoprotein receptor 1)
- TLR7 (toll like receptor 7)
- SIGLEC10 (sialic acid binding Ig like lectin 10)
- CCL3 (C-C motif chemokine ligand 3)
- CLEC7A (C-type lectin domain containing 7A)
